Organism: Homo sapiens
Source: Enrichr library GO Biological Process 2026
Set type: genes annotated to a Gene Ontology biological process
Resource: http://www.geneontology.org/

Genes (86):
- HCAR2 (hydroxycarboxylic acid receptor 2)
- MYRIP (myosin VIIA and Rab interacting protein)
- ANKRD1 (ankyrin repeat domain 1)
- RBP4 (retinol binding protein 4)
- PTPN23 (protein tyrosine phosphatase non-receptor type 23)
- PRKCA (protein kinase C alpha)
- GLUD1 (glutamate dehydrogenase 1)
- GNAS (GNAS complex locus)
- PRKACA (protein kinase cAMP-activated catalytic subunit alpha)
- POFUT3 (protein O-fucosyltransferase 3)
- GCK (glucokinase)
- ADAM9 (ADAM metallopeptidase domain 9)
- PDX1 (pancreatic and duodenal homeobox 1)
- BLK (BLK proto-oncogene, Src family tyrosine kinase)
- ANG (angiogenin)
- CD33 (CD33 molecule)
- F2RL1 (F2R like trypsin receptor 1)
- ACHE (acetylcholinesterase (Yt blood group))
- DNM1L (dynamin 1L)
- PLA2G1B (phospholipase A2 group IB)
- PPARG (peroxisome proliferator activated receptor gamma)
- ADAM8 (ADAM metallopeptidase domain 8)
- ADCY8 (adenylate cyclase 8)
- ACSL4 (acyl-CoA synthetase long chain family member 4)
- SYTL4 (synaptotagmin like 4)
- PPID (peptidylprolyl isomerase D)
- FGA (fibrinogen alpha chain)
- EXPH5 (exophilin 5)
- TM7SF3 (transmembrane 7 superfamily member 3)
- TGFB3 (transforming growth factor beta 3)
- TLR4 (toll like receptor 4)
- IER3IP1 (immediate early response 3 interacting protein 1)
- ABCG1 (ATP binding cassette subfamily G member 1)
- GCG (glucagon)
- GPER1 (G protein-coupled estrogen receptor 1)
- INS (insulin)
- DOC2B (double C2 domain beta)
- PRKACG (protein kinase cAMP-activated catalytic subunit gamma)
- OR51E2 (olfactory receptor family 51 subfamily E member 2)
- SOX4 (SRY-box transcription factor 4)
- PPIA (peptidylprolyl isomerase A)
- APBB3 (amyloid beta precursor protein binding family B member 3)
- LRRC8A (leucine rich repeat containing 8 VRAC subunit A)
- CD2AP (CD2 associated protein)
- FGB (fibrinogen beta chain)
- AACS (acetoacetyl-CoA synthetase)
- TLR2 (toll like receptor 2)
- TGFB1 (transforming growth factor beta 1)
- TREM2 (triggering receptor expressed on myeloid cells 2)
- FFAR1 (free fatty acid receptor 1)
- IL1A (interleukin 1 alpha)
- NEUROD1 (neuronal differentiation 1)
- ATP13A2 (ATPase cation transporting 13A2)
- NNAT (neuronatin)
- ISL1 (ISL LIM homeobox 1)
- POFUT4 (protein O-fucosyltransferase 4)
- ARF6 (ARF GTPase 6)
- TGFB2 (transforming growth factor beta 2)
- UNC13B (unc-13 homolog B)
- IGF1 (insulin like growth factor 1)
- MYO18A (myosin XVIIIA)
- IRS2 (insulin receptor substrate 2)
- FRMD4A (FERM domain containing 4A)
- BMP6 (bone morphogenetic protein 6)
- RAPGEF4 (Rap guanine nucleotide exchange factor 4)
- CAPN10 (calpain 10)
- PRKACB (protein kinase cAMP-activated catalytic subunit beta)
- SLC30A8 (solute carrier family 30 member 8)
- PSMD9 (proteasome 26S subunit, non-ATPase 9)
- SIRT6 (sirtuin 6)
- UCN3 (urocortin 3)
- GOLPH3 (golgi phosphoprotein 3)
- C1QTNF3 (C1q and TNF related 3)
- GOLPH3L (golgi phosphoprotein 3 like)
- BAD (BCL2 associated agonist of cell death)
- NLGN2 (neuroligin 2)
- FGG (fibrinogen gamma chain)
- WLS (Wnt ligand secretion mediator)
- MCU (mitochondrial calcium uniporter)
- APBB1 (amyloid beta precursor protein binding family B member 1)
- BSG (basigin (Ok blood group))
- RAPGEF3 (Rap guanine nucleotide exchange factor 3)
- TCF7L2 (transcription factor 7 like 2)
- MYH10 (myosin heavy chain 10)
- TMED10 (transmembrane p24 trafficking protein 10)
- GHRL (ghrelin and obestatin prepropeptide)

Gene list: Positive Regulation of Protein Secretion (GO:0050714)
